Gene list: MP:0001469 abnormal contextual conditioning behavior
Species: Mus musculus
Database: Enrichr library MGI Mammalian Phenotype 2017
Set type: genes associated with a phenotype

Genes (54):
Creb1, Grm7, Gnai1, Mapk1, Bdnf, Crem, Epha6, Fzr1, Rps6ka3, Plat, Lrp8, Ctnnd2, Vldlr, Add2, Fez1, Camk2a, Eif2ak4, Grik2, Map2, Rai1, Kl, Grm5, Grm1, Mecp2, Ryr3,
Tmod2, Adcyap1r1, Gabrd, Amph, Prkcg, Prex1, Slc6a1, PCDHA, Kcnn2, Cebpd, Gabra5, Psen1, Abi2, Drd1, Ube3a, Syt4, Npas2, Prkcb, Gsk3b, Lhx8, Camkk1, Clip2, Btg1, St8sia2, Mapt,
Dlg4, Arc, Ptprz1, Tsc2
